Organism: Bos taurus
Source: Gene Ontology annotations
Aspect: cellular component
Evidence codes: IBA biological aspect of ancestor; IEA electronic annotation; ISS sequence or structural similarity

Genes annotated directly (2):
- GCLM: part of, ISS; IBA; IEA
- GCLC: part of, IBA; IEA

GO term: glutamate-cysteine ligase complex
An enzyme complex that catalyzes the ligation of L-glutamate to L-cysteine, forming gamma-L-glutamyl-L-cysteine.
Identifier: GO:0017109
Synonyms: gamma-glutamylcysteine synthetase complex
Parent terms: is a catalytic complex; part of cytoplasm
